Organism: Homo sapiens
Source: ChEA3, GTEx co-expression library
Content: the 300 genes whose expression follows the factor's most closely across GTEx samples

Co-expressed genes (300):
MAPKBP1, KCTD2, EZHIP, SCNN1D, STRC, TDRD6, CATSPER2, ZNF821, PLD6, LINC02054, MIR9-3HG, PLK5, LAS1L, FAM153CP, ASIC3, IGDCC3, POMT1, SLX4, NDUFA6-DT, UNCX, BARHL2, IGLON5, TMEM178A, ZNF653, TMEM145,
RAC3, KCNK9, MORN1, FGF17, LINC01402, EN2, ZIC2, ABCG4, NISCH, ZIC5, SRRM3, BRICD5, NRXN2, PIP5K1C, TFAP2E, PRR35, CNPY1, CACNA1A, TLCD3B, C16orf86, CRAMP1, BARHL1, GABRD, CRTAM, LINC00304,
TRIM17, CCDC175, PPFIA4, SFI1, RBFOX3, SLC25A41, ZFYVE28, MYT1, SRRM4, GFY, ACD, TLX3, GRM4, MADD, CIC, CCNP, KCNC1, POLB, ZIC3, SHF, ZIC4, MTCL2, SLC35F4, CBLN1, MTCL1,
DAB2IP, SPTAN1, MAPK8IP3, LETM2, ANKRD13B, TMEM266, PPIP5K1, XKR7, PRRT2, TMEM132E, TRIM67, SLC8A2, MICAL3, SLC6A7, NEUROD1, ALS2, OPRM1, CARMIL3, GRID2, CAMKK2, SPTBN4, TIAM1, VSX1, AKAIN1, GALNT9,
PISD, FAM153B, POLE, TDRKH, RGS11, PAXIP1, VPS53, UBAP1L, PAX6, ADAM11, CA10, C20orf204, TMC2, ZBTB18, CBLN3, NEUROD2, MIR124-1HG, GABRA6, FAM135B, SHISA8, MAST1, C1orf146, TNFRSF25, ACAP3, MMP24,
MDGA1, PKD1, CHN2, GRIN2C, AMH, RHBDL1, PRKCZ-AS1, KLC2, MATCAP1, PCBP3, GACAT2, GRM1, ENO2, LRRC37B, RIT2, UPF3A, CDH22, ZNF385C, ZIC1, CDYL2, MICAL2, TLE2, NPTX1, GPR137C, SRGAP3,
CAMK4, NRXN3, MEGF11, MCF2L, CELSR3, SUGP2, WSCD2, KLHL3, TUBB4A, CKMT1B, RNF112, LRRC74BNL, ADAM20P1, SLC1A6, CROCCP3, FGF3, CHTF18, PCDHA9, GRIK2, KCNAB3, FSTL5, RASGEF1C, OTX2, ADAM22, TCEA2,
HPCAL1, STXBP5L, GRIPAP1, CDH18, SYNGR1, DGCR5, FAM131C, ABCB9, AMER3, ZNF709, KCND2, PABPN1, SH3GL2, CENPT, PIAS4, SEC31B, YPEL4, OTUD3, AKAP8L, FRS3, PHTF1, ELAVL3, ETV1, DISP2, CLVS2,
SKOR1, DIRAS2, PCDHA8, VAX2, TMEM151B, RAB3IP, L3MBTL1, RAB26, PHEX-AS1, ZNF521, SYNE1, SLF1, LSM14B, FAM241B, CACNG2, TRIM11, SCN2A, NREP, HINFP, CACNA1B, ARHGEF11, UNC80, STXBP1, INTS4P1, PCLO,
HECTD4, LINC02693, HLTF, SNAPC4, TRIM9, RBM4B, ZNF382, CERS5, FAT2, RAB37, GRIA4, PTH2, C19orf81, NPFFR1, FBXO44, PAK5, L1CAM, MYT1L-AS1, IGSF21, SYT2, KIAA0513, TRIM3, GRIK5, LUC7L3, CFAP74,
SYT4, SCRT2, PPEF2, MAP3K12, CCDC180, LCN8, NDRG3, STRCP1, VWC2, UBTD2, LINC02010, ARHGEF33, ZNF177, TSC2, ERAS, ZP2, KCNT1, TRIM46, IQSEC3, GPBP1, ANKS6, NPIPA1, S100PBP, LINC01772, OR1F1,
PURG, DGCR8, STX1B, CCDC177, ABCA17P, CAPRIN2, DPY19L2P4, ZNF793, CSRNP2, NMNAT2, SCAND3, TRPM3, LINC00533, RETREG2, LINC02210, KPNA5, PCDHGC4, CALN1, TMEM229B, MELTF-AS1, C20orf203, SSPOP, MAB21L1, SLC12A5, DOC2A

Transcription factor: RHOXF1 (Rhox homeobox family member 1)
